Relations of Homo sapiens C8orf44 in curated interaction databases, through Pathway Commons

C8orf44 interacts with CORO6 (BioGRID) [PMID 33961781]; DDX39A (BioGRID) [PMID 32393512]; MEP1B (IntAct) [PMID 27180358].